Compound: GNF-PF-4085
Species: Homo sapiens
Database: DGIdb

Targets (7):
- GLP1R (glucagon like peptide 1 receptor): DTC
- XBP1 (X-box binding protein 1): DTC
- ATG4B (autophagy related 4B cysteine peptidase): DTC
- GBA1 (glucosylceramidase beta 1): DTC
- NFE2L2 (NFE2 like bZIP transcription factor 2): DTC
- MAPT (microtubule associated protein tau): DTC
- PLA2G1B (phospholipase A2 group IB): DTC
